GO term: sialylation
Species: Canis lupus familiaris
Database: Gene Ontology annotations
Description: The covalent attachment of sialic acid to a substrate molecule.
Identifier: GO:0097503
Parent terms: is a macromolecule modification
Aspect: biological process
Evidence codes: IBA biological aspect of ancestor; IEA electronic annotation

Genes annotated directly: involved in, IEA (5):
ST3GAL2 ST3GAL4 ST8SIA2 ST8SIA3 ST8SIA4

Genes annotated directly: involved in, IBA; IEA (5):
C24H20orf173 LOC102156298 ST3GAL1 ST6GAL1 ST6GAL2
